Organism: Homo sapiens
Source: Harmonizome dataset GeneRIF Biological Term Annotations
Set type: biological term
Association: gene-biological term associations from literature-supported statements describing functions of genes
Measurement: association by literature curation

Genes (29):
BRCA1, SLC2A1, NOS3, HTR3A, ARIH1, RUVBL2, CCT4, PSMG3, BCO1, PML, STING1, NUP107, RUVBL1, ALOX15, RYR1, TRIM28, CTPS1, RAD52, CRP, ABCB11, CCT5, VCP, CSNK2B, DMD, CSNK2A1,
BARD1, ELN, IMPDH2, ALOX15B

Gene list: rings
